Gene list: FDXR
Species: Homo sapiens
Database: Harmonizome dataset Pathway Commons Protein-Protein Interactions
Description: ferredoxin reductase. This gene encodes a mitochondrial flavoprotein that initiates electron transport for cytochromes P450 receiving electrons from NADPH. Multiple alternatively spliced transcript variants have been found for this gene. [provided by RefSeq, Apr 2012] (NCBI Entrez Gene Database, 2232)
Link: http://www.ncbi.nlm.nih.gov/gene/2232
Set type: interacting protein
Association: protein-protein associations from low-throughput or high-throughput protein-protein interaction data
Measurement: association by data aggregation

Genes (11):
POU2F1, NEDD8, ALDH2, HSPD1, FDX1, UBC, ETFB, HSPE1, FHIT, MDH2, HNF4A
